BRD4 (bromodomain containing 4) (part 2 of 18)
Homo sapiens, GTRD 20.06

Method: at least one ChIP-seq meta-cluster of the factor in the promoter, -1000 to +100 bp from the transcription start site

Bound genes, continued:
IDH3B, USP29, LRFN4, DDX11-AS1, AC124067.2, PLEKHM1P1, ATP10A-DT, EIF3IP1, ERO1A, RPL21P76, ENSG00000258193, ZNF579, NHLRC3, RNA5SP425, KBTBD3, PVT1, AL078590.1, PEX13, RIMKLB, SAMD5, LOC101927657, ENSG00000233547, ENSG00000227514, ENSG00000257052, RNU6-707P,
KRT8P22, MYO18A, CCND3P1, ENSG00000204352, SSPN-AS1, UBE2F-SCLY, C10orf88, MIR5587, ENSG00000279841, AC005391.1, ZNF816-ZNF321P, AC113608.2, NRL, OR10Q2P, SMNDC1, XIRP2, ENSG00000231188, ENSG00000225774, FMR1, AC027601.4, CDC14B, PSMD2P1, POC1B-GALNT4, CAPNS1P1, PDZK1IP1,
SNORA10, OR7A17, ENSG00000248375, KLC3, ENSG00000234927, BPTFP1, RNU6-32P, BTG3, AMD1, SMG8, ENSG00000258114, LINC03034, USF1, UGT1A12P, ENSG00000232624, MIR140, TXLNGY, RNA5SP30, CLLU1, AC009108.2, AP000769.2, ENSG00000272436, ELL2, MBD5, GNG11,
LOC100420683, DIP2B, PLSCR2, MIR3913-2, IFRD1, KDM5A, RNU6-921P, MFSD6L, RNA5SP73, RNU6-899P, ENSG00000230690, MALL, AL158211.1, AC073578.2, AC005034.2, ENSG00000235787, AL360169.1, ENSG00000223436, UQCRFS1, ENSG00000279569, AL157400.3, ENSG00000236773, ENSG00000235546, RPL26P31, AC008703.1,
HCP5, AC005277.1, ENSG00000259839, HCFC1, IGSF11, LINC01960, ENSG00000271437, FAM170B-AS1, PHF20, AGBL5, MREG, ENSG00000279570, AL357518.1, ENSG00000270868, AC011939.2, TSPOAP1, PRDX4, ZNF418, ENSG00000261316, ENSG00000231234, RNF217-AS1, GPR20, TRIM69, ENSG00000279452, THNSL2,
MYL12-AS1, PCM1, HGD, MRPL40P1, AF131215.6, CCDC112, ENSG00000231310, LOC646804, SIGLEC8, RPL9P2, MYL2, ENSG00000213455, SYP, VPS9D1-AS1, AC024267.5, MIR145, ENSG00000225126, ENSG00000274934, AL121760.1, TAF3, AP000692.2, SNORD73A, ENSG00000270149, ENSG00000249467, VIM2P,
NUDT8, ENSG00000232491, RNU6ATAC5P, AC022441.1, MCRIP1, CSGALNACT1-AS1, MRS2P1, ENSG00000259409, AC005592.1, AL117336.1, RN7SL244P, PIP4K2B, FAM174C, SPACA4, CCDC66, FAM87B, RPL17P37, ENSG00000233727, EPS15L1, DMRT1, AC022726.2, CTSA, ENSG00000224713, TAS2R62P, BPHL,
RBMY2JP, ENSG00000271538, AC090987.1, AL023581.1, LINC01192, ENSG00000267779, IFT172, LOC101928053, ENSG00000214999, AL390061.1, GGTLC1, ENSG00000233483, TMEM92-AS1, PMFBP1, AL139317.3, ENSG00000228638, AC009487.3, LOC100128079, AC008894.1, AL035078.3, RPSAP47, CNTNAP2, ENSG00000237882, KNOP1, RNU6-116P,
RPL36P17, ENSG00000249216, RPL31P14, TEX261, SPNS2, ENSG00000233492, ENSG00000226864, ESF1, C14orf180, MTCL1, RFTN2, AL359091.4, LOC401442, AC097480.1, AL135924.2, GNL2, CNBD2, MT1H, B3GNT2, ENSG00000232332, LINC02307, RPL21P96, LOC124902100, ENSG00000280530, ENSG00000254596,
ENSG00000203761, ENSG00000256151, AP001469.3, SEC24A, AC024619.1, GABRA2, AC121247.1, MIR562, ENSG00000251644, FUT1, SERPINA4, CRACDL, FASTK, RPL37AP9, ENSG00000276530, ZBTB4, HECTD4, CCDC54, ENSG00000254562, GABRA6, ENSG00000256640, AC018761.1, ENSG00000244668, COL12A1, AL353622.2,
ENSG00000259142, ENSG00000242244, MRPS18C, RNA5SP120, OR7E7P, RPL32P7, ZBTB48, SIN3A, LOC100421402, NOC2L, RPL21P99, DSCAML1, CFAP65, TDRD6, SPA17, USP53, LOC124900243, ENSG00000176933, KIRREL3, MTND5P28, SKIC2, JCHAIN, SLC2A4, TMCC1, LPIN2,
MIR8079, ENSG00000238221, LOC100419562, ENSG00000234648, RGMB-AS1, AGBL2, MAD2L2, AP000345.2, AC135050.1, CYP39A1, ENSG00000200741, ENSG00000279001, ANKRD52, RNU6-942P, AC004830.2, ENSG00000234142, ENSG00000280603, LOC101929536, ENSG00000255672, KRTAP13-1, AC009090.3, AC068987.3, MRPS6P1, SMOC1, ENSG00000265099,
SMCO3, LINC01638, ZNF7, LARGE1, RN7SL554P, BNIP3P8, AC092435.3, PLEKHG7, GABBR1, NAT9, RARS1, ENSG00000249572, UVRAG, RAB4B, SLC12A9-AS1, MT-ND6, STK32C, ENSG00000204403, LBX1-AS1, PCED1A, AL133243.2, DNAJB6P6, ENSG00000229421, AL135787.1, TXNDC11,
C5orf15, AHCYP3, RTN4RL2, LINC01362, ENSG00000200966, HOXA-AS3, ENSG00000259296, AC107926.1, LUC7L, LOC102724768, CCNYL1, MIR6821, AQP4-AS1, RNU6-118P, FECH, RPL13AP14, ZNF586, SNRPD1, SLC2A5, RNU6-143P, ENSG00000236797, RRAGC-DT, TLCD4, DLST, AL121578.3,
ENSG00000235095, RN7SL274P, ENSG00000260443, LOC100421684, ENSG00000236770, MIA3, ITGA8, KRTAP10-10, CDS2, RPL17, SNORA33, ENSG00000255663, LOC105375366, ENSG00000236121, AC011352.1, ADAM17, EED, ENSG00000267228, ASPHD1, GPALPP1, DNAJB7, ALG1L1P, COA4, LGALS14, GARIN1B,
TBC1D20, ENSG00000232230, ENSG00000270874, TMEM64, MIR3166, EFHB, ENSG00000225585, TSPEAR-AS1, PACS1, TGIF2, IGLV6-57, PKNOX2-DT, NEK4P2, CXXC1, NANOGP6, AC008992.1, ENSG00000280231, ITM2A, ENSG00000255121, TRAV25, RPL6P28, SOX6, HMGB1P30, ENSG00000236555, HAVCR1,
ENSG00000237540, ENSG00000250339, PRDM4-AS1, LRRC32, CLDN16, PRNCR1, RPL32P37, TMBIM6, LOC124900217, RNA5SP115, RPS26P49, WWC3, LINC02608, AC092171.2, ENSG00000250613, HS3ST2, RNA5SP482, ENSG00000253217, LINC00604, SPAG7, KLRG1, SYNM, CALM1P1, LINC02957, LRRC49,
ENSG00000270954, ENSG00000265038, ENSG00000234117, EQTN, LOC105374943, CR559946.1, SNORA50B, AC083864.1, PLSCR5, ENSG00000244561, ENSG00000224671, HMX3, ENSG00000229367, ZNF775-AS1, POU6F2-AS1, RNU2-34P, CHURC1-FNTB, IL2, DHX36, RNU6-304P, OR4K5, UGT2B26P, RNU1-98P, RPGRIP1L, ENSG00000223458,
CIMAP1C, MRPL55, LINC01875, ENSG00000225386, AP000290.1, SPATA41, VSIG2, VMA21, SLC4A3, AKR1C4, RNU6-148P, AC018680.1, RPL17P33, AL392023.1, HCG15, CLUL1, FZD10, LIMD1, ENSG00000255502, ENSG00000274878, KMT5B, CLSTN2, VN1R68P, CARNS1, TMEM183BP,
SLIT1, ENSG00000249846, UTP18, ENSG00000249301, RHOC, POFUT3, AC246787.2, PSMC3P1, ENSG00000226193, SUSD6, TNFRSF21, MUC13, ENSG00000267733, BANCR, GRIK1, TMEM132E-DT, MARCHF11, NPC2, ZNF208, HGSNAT, RAB19, ENSG00000257823, ACTG1P12, RNA5SP392, ENSG00000282501,
AC127496.4, LOC124900372, RNA5SP530, MIR3189, ENSG00000280106, LOC102724684, RTBDN, HMOX2, TMEM53, NSA2, AC010280.1, ENSG00000266820, DCDC2B, CLEC2A, RESP18, ENSG00000258044, NUDT19P4, AC104964.2, ENSG00000260148, FBXW12, ENSG00000259374, ANKRD34B, SNORD90, ENSG00000261821, NPAS2,
ZMYM6, SHMT2, CRYGD, MTND4P25, ICA1, OR1J1, RAB17, ENSG00000213579, RN7SKP227, ENSG00000270504, C19orf44, LINC00652, SEC22C, ENSG00000259250, FAH, AC004817.2, RNU6-136P, ENSG00000213197, AL021026.1, ENSG00000283155, AP003170.4, ENSG00000259621, AKAIN1, TBC1D25, ENSG00000176289,
AC025887.1, ZFPL1, DCBLD1, ENSG00000230665, FCRL2, RN7SL35P, TIMP2, ENSG00000283156, ENSG00000278914, GMPS, PURA, ENSG00000259380, PRKAG2-AS2, RNVU1-33, CDIPTOSP, RNA5SP415, ENSG00000278862, ENSG00000228750, AL583804.1, NPRL2, TBC1D12, SMAD4, RPSAP46, B4GALT2, ENSG00000270896,
ENSG00000279744, CD151, TTC39C-AS1, ENSG00000225530, ENSG00000259270, ENSG00000263535, HAND2, PDLIM1P4, NPY2R, ZNF322, WDR93, PAX2, CCL5, ENSG00000237833, AC106895.1, PLEKHF1, RBM43, LINC02997, CCDC88C-DT, ALDH9A1, CCNYL2, ENSG00000215734, ITGB7, RNU6-881P, ENSG00000237940,
ENSG00000261723, ENSG00000274322, GPR137B, H2BC14, ORAI1, UBTFL7, ENSG00000264296, EXOC3, ENSG00000266179, AL139254.1, ENSG00000248222, NAGK, UTP25, NEGR1-IT1, AC011939.3, ENSG00000273269, CCDC42, ATP5IF1, FAT3, PXN, ENSG00000179038, LIN7B, RMST, SCARB1, TMEM151B,
SNORD10, AC007861.2, MPV17L, DOCK7, ERGIC1, IGHE, PRXL2B, MIR3681HG, AC010618.2, ZNF12, RPL24P4, NCOA7, ENSG00000233825, RN7SL519P, ENSG00000279114, ENSG00000280221, STARD3, LOC107984948, AC007881.3, ZNF436-AS1, RFFL, SLC34A2, ENSG00000249311, KRTAP5-11, ENSG00000266283,
APOL4, IGLV3-6, ENSG00000239203, ENSG00000267101, ENSG00000256552, ENSG00000259160, ZNF223, SNX32, ACSM3, ENSG00000255960, ENSG00000224260, ENSG00000238164, SNORD55, SLIT2-IT1, Z82244.2, KCND1, PSMD14, AC023813.1, IGF2BP3, AC024941.1, ENSG00000279939, ZNF440, LNCOG, AGXT, ENSG00000214534,
ENSG00000189295, NHEG1, MIR4524A, ENSG00000267624, PRR30, MIR16-1, LOC124902888, RNU7-54P, OR10Y1P, GPR141, HHAT, ENSG00000258011, MIR1207, ENSG00000238018, RPL19P8, GIHCG, CYB5D2, ENSG00000213703, AC012254.1, ENSG00000246334, TMEM14B-DT, ELOA2, AC010247.2, ENSG00000270712, ASB15-AS1,
ASPN, TSPAN13, ZNF260, HYKK, AC099398.1, ENSG00000272443, MTCL2, MAPRE3-AS1, RPL12P37, ARNT, MARCHF6, ENSG00000229992, LINC02535, TFF1, LINC01805, ENSG00000251447, ENSG00000236834, LOC105374645, ZFTA, ENSG00000265743, ENSG00000253606, AC122694.1, LOC124900369, MIR8080, RAD51D,
HNRNPA1P27, ENSG00000234863, KRT18P62, HLA-DPA1, C1orf21-DT, LINC01586, ENSG00000231011, AC013564.1, ENSG00000230729, CPNE7, KRTAP12-5P, PNMA6F, DHRS4L2, RARG, RNU6-837P, ENSG00000241993, ENSG00000254692, ENSG00000278952, LRRTM1, IL12B, LOC124906145, ENSG00000226553, SENP6, AC008914.1, NUDCD3,
CBX3, SNORA71C, LINC00114, AC026790.1, AKNAD1, SYNPO2, RRAGD, ATP6V1H, CD1D, AC009087.1, RN7SL271P, THPO, UBE2D3, BAIAP2L1, ADPRH, ENSG00000279677, MYO3B-AS1, ENSG00000231988, ENSG00000229324, ENSG00000256500, HROB, ENSG00000259788, UBQLN1, PRKCSH, P2RY10BP,
NLGN1, MIR4641, IRF2BP2, MIR4671, CCDC86P2, AC005618.1, KRT89P, ENSG00000260483, RNU6-488P, RNU6-693P, LOC100418885, MIR4309, RNU6-378P, ABO, MRPS27, MIR342, AC093620.1, ENSG00000280332, AC148477.4, AL592424.1, YBEY, ERC1, KLC4, PBX3, NDUFA5P3,
ENSG00000250956, RN7SL505P, ENSG00000260411, SNORD111, AC022915.3, C11orf96, CRLF1, SNX19, PRAC2, MIR527, RPL7AP13, IREB2, ANKFN1, ENSG00000280053, LOC124900497, H2BC11, AP003100.1, AC136475.5, LINC02114, ENSG00000245694, RPL7P22, ENSG00000248121, SLC35D4, PRRC2B, H4C9,
OR4A2P, AL121890.4, GOLGA4-AS1, AP5B1, AC055811.1, SGMS1, IRF8, FES, IL1RN, RFX5, ENSG00000240477, ENSG00000205794, ECE1, ENSG00000259096, AL365356.1, ENSG00000275666, MIR23A, CFAP70, GLRX, MTND1P31, AIRE, ENSG00000243538, TRBV12-5, GAB2, ARL11,
RNU6-663P, OAZ1, AC005899.8, MIR548X2, IFI44, NR1H2, AC100786.2, ADAMTS14, ENSG00000213301, RNU6-501P, AC090517.2, COL11A2P1, AC007638.1, TCL1B, ENSG00000229751, AC132872.2, AC048344.4, AC092155.1, PIEZO1-AS1, ENSG00000279253, AC022400.2, ENSG00000283422, HP1BP3, ENSG00000278408, ENSG00000253667,
SLC35E2B, DENR, FOXC2, AL122035.2, C12orf57, GRM7-AS3, ENSG00000229440, AC015631.1, SNHG21, ENSG00000242206, GRHL3, RNY1P9, ENSG00000219993, AC010894.3, AC233992.3, TMEM191A, ENSG00000231232, ALX1, CCDC177, ENSG00000254843, PDHA1P1, ENSG00000255866, LINC01856, ENSG00000214089, ENSG00000234206,
ENSG00000258552, UCKL1, ANAPC5, ENSG00000249956, FAUP4, IL10RA, MIR433, SRP14-DT, MIR6807, B4GALT1-AS1, GRHL2-DT, ENSG00000247844, GGTLC2, LOC101927468, MRPS10, MIR3146, RTL1, ENSG00000279792, AF131215.4, ZNF841, CEP128, AC022613.2, CCDC13-AS2, LOC100420658, ENSG00000227062,
MTCO3P16, ENSG00000180221, ENSG00000228065, CNPPD1, RNU6-1184P, ENSG00000278234, TEF, RPL36AP29, GRXCR1, ENSG00000263125, ENSG00000280298, RN7SL288P, APPL2, RNU6-425P, ENSG00000250692, CCL25, ENSG00000277188, SERPINA3, FTH1P6, SDHA, COX6CP18, ENSG00000254791, AP001160.3, NLGN3, AC026462.4,
SMPD1, MTND2P20, ZNF266, RNU6-1337P, NRM, ABCC6, TMCC2, UCHL5, MSRB1, STAG3L3, CABLES1, FAM221A, RNU6-323P, SART3, WRNIP1, ENSG00000219027, IRF7, RET, STX16, MAN1B1-DT, ENSG00000181355, ENSG00000259774, ENSG00000255390, RNA5SP290, AL122017.1,
ASXL3, LOC121627959, MIR4515, TRBV3-1, ACP1, AC011773.1, ENSG00000243810, SPC24, ENSG00000198454, PCDHA5, AC092611.3, MIR7702, SCARNA5, ATP8B5P, TOPBP1, AL161421.1, H2AC7, TESMIN, NAIPP3, LOC391674, LEMD1-DT, ENSG00000251431, ENSG00000231017, LOC642361, ENSG00000275144,
LOC124901197, ENSG00000271849, YAP1-DT, ENSG00000270598, SNORD54, AC016831.6, LINC02348, ENSG00000229220, AL121759.2, IGHVII-51-2, FAF2, ARHGAP21, ENSG00000235695, AC026316.2, HRNR, ENSG00000262445, ENSG00000203647, AC239799.1, ENSG00000230450, LINC01342, ENSG00000257191, ENSG00000267713, AC090365.1, FP565171.1, ZDHHC1,
AL135960.1, AC009754.1, ZNF814, PIAS4, ENSG00000236375, TSPYL2, ENSG00000273373, ENSG00000254496, MED15P6, FBXO25, PSCA, ENSG00000273974, CPEB3, ENSG00000255734, AC103987.2, ENSG00000230092, ENSG00000231937, TSC22D3, AC022916.1, LOLI1, LOC124902079, RNU7-35P, LIPF, RAET1G, MIR3973,
SSR1, CDKL2, ENSG00000270893, ATP8B3, PSKH2, XKR9, AL355922.4, ENSG00000235959, AC027117.1, ENSG00000257818, AL162231.2, AKR1B1P1, KPNA2, ENSG00000277957, NT5M, ENSG00000243349, ENSG00000267530, CASC16, AC007336.2, TBR1, ENSG00000279113, ENSG00000267268, RORA-AS1, AC079380.1, AC068944.1,
BHLHE22, LSM8, ENSG00000227398, ENSG00000232412, AP002358.1, ESCO1, EEF1GP3, LEFTY3P, CACNA1C-IT2, DLGAP1-AS6, ENSG00000274430, PTPRZ1, ANKRD53, LINC01531, TRAPPC2B, CNTNAP2-AS1, ARHGEF26, LINC02537, RNU6-150P, PTPN1, EMX2, ENSG00000217631, ENSG00000224458, ENSG00000279846, AC012321.1,
PITPNB, RPS27AP1, LOC124902337, ENSG00000226535, MAFTRR, ENSG00000253653, DNAJB8, COX6CP5, EIF2S3B, ENSG00000232229, FGF11, IQCN, HSD11B1, PACRG-AS2, POMGNT2, KLHL26, INTS7, RCBTB1, LINC02096, ENSG00000233367, GJA1, ENSG00000279056, ENSG00000228122, APOLD1, E2F1,
FABP5P6, ENSG00000271362, AC093152.1, PCDHGA4, RN7SL664P, S100A1, METTL13, ENSG00000272387, AC009154.2, ENSG00000257953, CARM1, RPS3, IDH3G, OR10V2P, AC145285.2, C1QL2, AC007671.1, CCDC83, MIR892B, NT5E, AC107976.1, ENSG00000271136, SAE1, RN7SKP15, BTBD2,
ENSG00000270437, SOCS4, ENSG00000283149, CARMIL3, AC007036.1, CPNE4, MIR550B2, ADAMTS16-DT, SELENOW, NAGLU, ENSG00000279475, APOC2, AL157871.5, ENSG00000279446, ZDHHC20P3, SOCS6, CTBS, AC147651.3, RN7SL87P, ENSG00000267352, AC135782.3, DCLRE1C, PDGFA, GART, KRTAP15-1,
EFS, CEP164, ENSG00000265798, UBE2FP3, ENSG00000250905, AP000777.1, COL6A3, ENSG00000254893, AC092800.1, STOML1, ENSG00000269837, ENSG00000229037, RAI1, RN7SKP136, DDRGK1, LOC124904114, ENSG00000250684, GSTM4, ENSG00000279229, XPC, LINC00393, BMP2K, ENSG00000203546, MKKS, PCBP2,
MTND1P8, ZNF563, ATP5PB, DTHD1, HMSD, ENSG00000228485, MIR3195, ENSG00000228952, AP001922.3, RNU6-157P, FOXK1, H3P17, DAP3, ABL2, KRT20, OTOP1P1, AP2M1, AL031118.1, CEACAM6, LINC01404, RN7SL211P, LRRFIP1, DBX1, GDF15, BMP6,
LOC100419506, ZNF783, LOC124900472, ENSG00000235463, ENSG00000227406, INTS14, SPX, AC013509.1, NDUFB5P1, RPL7L1P21, CHCHD7, ENSG00000228512, METTL2A, XAGE2, KPNA5, ENSG00000259265, SLC19A1, RNU6-1104P, AL360270.3, AL121839.2, RN7SL861P, NDUFAF3, RTL3, AL133387.1, LOC124900504,
CAVIN2, P2RX3, IGHJ1, ENSG00000237854, DPPA5P2, ENSG00000269028, BSDC1, ENSG00000280394, ARHGDIB, FBXO22, LINC01128, H2AC13, SLC7A14, KLHL28, TMEM278, MOB1B, ADCYAP1R1, LINC02674, ENSG00000259315, AC091493.1, ENSG00000236862, NKAIN2, ENSG00000224669, ENSG00000235386, AC020910.5,
ENSG00000224728, RNA5SP531, LHFPL3-AS1, CTR9, HAND2-AS1, ENSG00000268186, ENSG00000229086, RBBP8-AS1, ENSG00000253242, AL109923.1, ENSG00000268243, SHOC1, MIR3921, ENSG00000226020, AC091563.1, ATP6V0E2-AS1, ENSG00000233656, LOC100420019, AC145285.3, RPL36AP37, AC009318.2, RNA5SP103, OPA1-AS1, SNORD65C, CCN3,
ENSG00000229254, LPGAT1, FBXL14, ENSG00000270682, PPIAP17, RNU6-1327P, ENSG00000227036, CKMT2-AS1, POP1, BIN1, USP17L24, AFAP1L2, TNFRSF10B-AS1, PIGY, ENSG00000233820, CHMP7, REST, NOAZFP, ENSG00000182912, SMYD3-AS1, LOC105376219, MTA1-DT, ENSG00000231170, AL732314.4, KIFC2,
GAPT, ENSG00000253907, MIR5707, ORMDL2, ENSG00000215284, SND1, ENSG00000276535, ENSG00000225398, ZNF607, ENSG00000227465, RNU6-1043P, INO80B-WBP1, ENSG00000118976, RN7SL784P, QTRT1P1, TPRKBP1, COL26A1, RNU4-17P, MTCO3P2, AL591503.1, FOXRED2, SEPSECS, ENSG00000256737, CMKLR2, DNAJB11,
MIR517C, NAGPA, AL390856.1, YIF1A, SLC25A23, RPL36P10, LOC124902623, BCAR1P1, TRAV3, ENSG00000263748, TRAV13-2, MIR3659, ENSG00000226045, A2M, PDC-AS1, GBF1, EEF1B2P8, BRMS1, ENSG00000235214, ENSG00000236180, AL772202.1, AC016700.3, GVINP1, ENSG00000158747, RN7SL418P,
ENSG00000235015, KANTR, TTLL5, MFF, RPS2P45, RNU2-51P, HIGD1B, LINC01433, AC118658.1, ACP6, TMEM52B, CACNA2D2, UQCRHL, TRAJ14, C1orf220, TGIF1, CRIM1-DT, ANKRD36BP2, RPL36P7, ENSG00000258826, DHRS1, ENSG00000205488, AP001775.2, ENSG00000270132, PSKH1,
H2BC8, LINC02352, AL451007.2, LINC02482, CCNY, RASAL2-AS1, DDX21, ENSG00000270275, RNA5SP156, NKAPD1, MIMS1, LINC01111, ENSG00000246115, ENSG00000280323, AC093388.1, JKAMP, AIFM3, SLC15A4, ENSG00000226036, ENSG00000259692, COQ7, KLHL12, CD99L2, ENSG00000219797, LXN,
SPATA31E1, ENSG00000274549, CELF2, ENSG00000232943, AC092070.3, ANG, PYGM, AC078852.2, MIER3, MIR4708, ENSG00000257680, CTRB1, ERICH2, L1CAM, KIF15, CRIPT, ENSG00000201628, TMEM74B, SERHL, EPHB6, TMEM86B, ACOT2, PNP, BRD3OS, APOBEC1,
ENSG00000188365, AC079447.1, ENSG00000283528, PSMD10P3, UCMA, IGLVI-42, LINC01332, AC004551.1, CCDC88B, DPP6, ENSG00000248924, SMIM10L1, DEFB118, SNORD52, ENSG00000255280, CEBPB-AS1, ENSG00000279739, COLGALT2, ENSG00000230375, ENSG00000259003, ENSG00000215006, LOC100421100, ENSG00000179082, ENSG00000237307, ENSG00000226856,
SMCR8, TSPAN5, STIP1, PRKG1-AS1, DBP, ENSG00000226054, CPVL-AS1, LTA, LOC100128093, NIFK-AS1, GALNTL6, XRCC1, COX7A2L, SALL2, AC010266.2, CCDC80, C10orf55, ENSG00000268100, ABCD1, AC112496.1, ENSG00000277828, ENSG00000253721, AC023300.1, HNRNPKP4, LINC00705,
RN7SL63P, ASTN2, RNA5SP249, INCA1, AC092435.1, ZNF69, HSD3BP2, ORMDL1P1, ENSG00000223843, ENSG00000270570, PCMT1, RNU6-939P, TENT5C-DT, IL12RB1, RNU1-103P, INPP5E, AL139002.1, ENSG00000227181, SNORD86, ENSG00000260493, SDHAP2, CLDN23, GUSBP1, FAM187A, LINC01425,
ENSG00000233695, MAFB, RNF145, ENSG00000268797, KLF6, FGFBP3, LOC100129573, AP001341.1, DANCR, AC009656.1, ENSG00000269968, ENSG00000280177, ENSG00000270099, FBXL8, TEX12, RNU6-647P, ENSG00000279876, AF111167.1, ENSG00000219553, ENSG00000258373, PALMD, ENSG00000238123, ENSG00000213543, ENSG00000233259, ITGB3,
LOC390332, TRIM37, ENSG00000267591, MELK, AC006504.7, VPS41, ENSG00000221031, LINC01951, ENSG00000227835, AC087392.3, SSC5D, KSR2, AFG3L2, TTYH2, RPS17P3, KCNA6, ENSG00000280088, ENSG00000258754, GABRR1, ADAM2, GABRB3, RRAGC, DLX6, NEMP1, NSD1,
ENSG00000249026, DDIT4L-AS1, PLEKHG6, SUCLA2, MNX1-AS2, SLC16A9, ENSG00000253963, ENSG00000236439, IFNLR1, ENSG00000224121, BUB1, ENSG00000230313, FMC1-LUC7L2, MIR496, ENSG00000224436, OR8B10P, SUGT1P4-STRA6LP-CCDC180, ENSG00000259592, ENSG00000271277, ENSG00000218748, LENG8, RNA5SP414, INTS4, AC013553.3, AC026770.1,
ENSG00000227945, AC087854.1, BTBD9, AC105105.2, MIF4GD-DT, TBX3, NR4A2, CACHD1, ICAM4, SERBP1P4, KLRK1, LOC124900305, AP003115.1, ANTXR2, RPL12P5, AL162424.1, RNU2-64P, AC005072.1, HNRNPA3P16, H2BW2, TTC22, ISY1, KLHL18, SLC6A17, PIEZO2,
RNU6-990P, AC087277.2, DPY19L4, APP, CLCA3P, AC068790.4, SHANK2-AS1, HOXB-AS3, SERINC3, PSG8-AS1, ENSG00000279126, LMX1B-DT, RNA5SP135, ENSG00000278983, LINC00856, LINGO1-AS2, ZNF529, ENSG00000279004, ENSG00000236604, ENSG00000225719, LINC00578, EXTL3-AS1, ENSG00000258399, PHKG1P1, TCF7,
DKK2, LINC01716, MAGOH-DT, SLC22A15, ENSG00000213189, CD302, ZNF334, ENSG00000279107, SDR16C6P, RNU6-601P, LINC00207, CEP131, CIB3, IGF1R, AL121772.3, ENSG00000253320, SNORA7A, AL022313.2, NEK7, LOC124902964, RNU6-422P, RPSAP36, RPS15AP23, ENSG00000185221, COL1A2,
ENSG00000283586, FUBP3, ENPP7P10, ENSG00000217372, MYL12A, SLBP, FAAH2, AC006483.2, MIR4797, ENSG00000180071, THSD1, ENSG00000237923, CLCN6, DOCK5, LMO1, IRS2, ENSG00000260371, ENSG00000280414, BPIFB4, ENSG00000255780, LCIIAR, LTO1P1, ENSG00000259675, PPIAP69, AC008569.2,
AP006565.1, SLC4A8-AS1, TOMM20, RNY1P13, RN7SL58P, LINC00395, ZNF598, CPT1C, ENSG00000279956, RNU6-608P, RN7SL284P, ENSG00000244199, POLR1E, HIBCH, HELLS, RNU6-536P, BX927359.1, EIF2AP1, TMEM167B-DT, LOC100419503, ENSG00000259786, DYNLRB2, LOC100505782, RNU6-1000P, ENSG00000259164,
MRPS9-AS2, ENSG00000259569, ZCCHC10, HNRNPU, ENSG00000274326, RN7SL448P, AP001412.1, ENSG00000227064, ENSG00000261804, RNA5SP489, FZD1, SNORD33, CD200R1L, AC096586.2, RPS3A, FRMD6, CRHR2, FAM41C, EPCAM, ATP11A-AS1, COX14, BRCC3, LINC02755, RPS17, AC116456.1,
ARSG, MAP3K3, AC020922.3, NFYC, CCL3, RAB33A, ENSG00000277803, RFX4, AP001527.1, HSPA6, TRAJ61, MAP3K7, PRB3, SORBS2, USP1, ENSG00000279322, PKN1, RNU6-469P, ENSG00000242151, AL121782.1, BTBD18, ENSG00000277981, CSNK2A3, SLC19A2, HNRNPMP2,
EIF2B2, DEFB1, DLEC1, RN7SL515P, CPNE3, AC079910.1, PHACTR1, CCDC200, C11orf24, RPL36A, NCKAP5, KPNB1P1, NDUFV2P1, ENSG00000235129, HELB, RN7SL411P, RNU6-80P, RIMS2, LOC100506929, MC3R, RRN3P1, ENSG00000278744, CDT1, SOCS2, SASH1,
ENSG00000188765, NCDN, DPRXP2, ENSG00000251271, TRAJ4, COPS5P2, AHCYL1, TTC29, SPRY4, MYO3A, CAB39L, MYCBPAP, AC127537.1, ODF2-AS1, ENSG00000270997, ST6GAL1, FGR, LOC124900493, CCND3P2, ZNF438, LOC124905013, ACVRL1, TNFAIP1, LINC01847, LCE2A,
CKAP2, ENSG00000255497, AL121906.1, ENSG00000257135, NACAP8, SNORD114-20, NPEPPSP1, CENPE, ABCA7, REL, ALG1L9P, AC073050.1, MIR194-2HG, CD1C, ENSG00000263368, AL135999.3, AP001972.1, DUSP9, RPL14P6, AC003687.1, NEFH, LINC00351, LOC110467523, CLEC17A, ENSG00000259642,
ZNF474-AS1, OR51F5P, LINC02739, POLR2J3-UPK3BL2, LOC124900419, LINC02763, ENSG00000256774, AC133480.1, SERPINH1, RPL27P4, RNF217, HEXIM2, SNORA71A, ENSG00000240751, RPRD2, MIR6757, KIAA1671, LSM7, ENSG00000275437, CYP4A44P, ENSG00000228943, ENSG00000273900, AC024132.1, RIT2, PMS2,
RPP40, CETN3, LINC03095, APOA4, TAS2R13, ENSG00000279156, OSGEP, BBS7, LINC01447, RPL21P57, LOC124904687, EWSAT1, MINDY4, MTND5P4, SH3BP2, B4GALNT3, SFMBT1, PRRX2, TWF2-DT, LINC02218, AC020765.2, PLBD1-AS1, ENSG00000254453, NPTN, TRAJ29,
SYNE1, AC016876.3, ENSG00000271138, AACSP1, GDPD1, DHRS9, BSG, NYNRIN, EZR, STK4, TMEM259, FAM13C, ENSG00000279392, RPSAP65, PIK3R1, FUBP1, ILDR1, AC105105.3, ENSG00000224235, GLDN, ENSG00000270890, ZDHHC17, ENSG00000218483, VSTM4, ARL8BP1,
SAMSN1-AS1, VARS2, RNA5SP511, SMAD3-AS1, TMEM25, LINC01611, WDFY2, ANKRD50, MAGED1, RNU6-426P, AC092755.1, SEC61G, LOC101930276, SLC45A2, ATF1, ENSG00000218980, FILIP1L, XBP1, LOC124902828, RTL8A, DPP3, HERC3, GORASP1, ENSG00000188477, RPS27AP5,
CCDC154, AC127526.1, ENSG00000227745, ITPR1-DT, SLC35F3, EIF4A2, TASOR2, SIK3, LTBP3, ENSG00000205424, ZNF691, ENSG00000282278, AC105290.1, LOC100421775, AC005046.1, RNF224, ENSG00000236741, TPMT, EIF3E, AC074099.1, ATP8B1-AS1, LHX1, PPP1R3F, YBX1P9, STARD10,
EIF4A3, AC093726.1, AC011257.1, C10orf67, RPL23AP14, RPL17P41, AC007216.3, ARHGAP11A, PGAP4, MTCH1, ADAMTS19, ENSG00000218027, INTS5, ARHGAP17, AC011747.2, PDE4D, ENSG00000269054, ENSG00000232024, RNU4-60P, AL031687.1, ENSG00000227261, PIGT, RTKN, PHB1P9, FCRL6,
ENSG00000215464, AC020978.5, AC007686.3, ENHO, ENSG00000279045, DCANP1, ZDHHC11B, CTSBP1, TSC2, FZD10-AS1, SLC22A2, TAF13, ENSG00000261202, AC083843.2, ANKRD9, TIPIN, ENSG00000279453, BATF3, ENSG00000239926, MIR4679-1, EIF3L, ENSG00000232175, MIR6129, RACK1P1, ENSG00000214035,
LOC101928417, NSUN3, RNASEH1P1, RPS4XP5, AC011005.4, ENSG00000282831, CEP192P1, SACK1F, COPB2, RBM15B, ENSG00000278040, ENSG00000277640, ENSG00000250828, RPL36P15, KIF18B, NOSTRIN, HMGN4, AP000356.1, PSMA8, AC137590.1, PGP, ABCA9-AS1, CLIP3, AC007637.1, RN7SL471P,
AC015660.3, GACAT3, ENSG00000247872, LINC02223, AC093382.1, PRKCI, AC112229.2, FRAS1, DOCK2, RPS2P31, ERCC6L2-AS1, STAMBPL1, RNU6-299P, LOC392555, ENSG00000224783, GK2, DUSP8, ADORA2B, DCC, BCKDK, PPIP5K2, GLUD1, LOC101928952, ABHD14A, CTSE,
GOLGA5, LOC124908064, ENSG00000184906, DENND1B, ENSG00000237868, TRMT112, TMED7, ENSG00000229143, LOC729532, ZNF135, SLC26A10P, WWTR1-AS1, WBP2P1, ADD3-AS1, IL9RP6, ENSG00000259066, C8orf89, RNU6ATAC39P, PRM1, ENSG00000283151, ENSG00000232480, FOXN3, LRRC42, ERMAP, LINC01558,
ZNF511, RNA5SP177, FP325330.3, PABPN1, LINC02737, CDH5, FNBP1L, C1QL4, CXorf49C, ENSG00000276003, MIR6763, AL390760.1, ENSG00000239552, IGSF9, LOC101926964, PYM1, AL132719.1, MITF, AC005304.2, MIR31HG, ENSG00000250322, AC112907.3, TUBD1, RNA5SP219, NLRC4,
MSRB2, OSBPL1A, C8orf34-AS1, RNU7-47P, AC034245.1, ABRAXAS1, ITIH4-AS1, ENSG00000226455, PSD3-AS1, AF106564.1, MIR4538, RNA5SP159, KCNE2, PPP1R2B, MAGEH1, MIR4325, PSME2P5, GHRL, NR1D1, LOC124906002, MIR6769B, AC020661.4, PCMTD1, ST13P9, DENND2C,
TCERG1, RNF225, LINC02685, AP001109.1, ENSG00000258870, ENSG00000267598, MIRLET7I, LINC02534, AC115618.1, PYCARD-AS1, MRPS16P3, ENSG00000270604, LINC01931, TMEM243, ENSG00000256350, ENSG00000225402, FASTKD2, PHF3, ENSG00000243583, ENSG00000266647, DYDC2, PHOSPHO1, RNU6-709P, NELL1, LOC105369306,
MOB2, CEACAM4, AL136526.1, AC102953.2, ENSG00000266728, PPIAP67, LOC105373314, NNMT, ENSG00000274637, ENSG00000182057, LOC105372703, ENSG00000275400, CYB5R5, RNU6-1113P, ENSG00000201912, HADHA, ENSG00000257718, AC018553.2, PFDN4P1, TLX1NB, MICU3, BBS10, TMEM11, AC008121.3, AL731575.1,
ENSG00000259943, ADH5P2, HIGD1AP8, HEPACAM, OSBPL11, TYMSP1, FCRL3, ENSG00000248515, ENSG00000281656, LINC02391, MIR151A, MMP15, SLC25A29, U7, GTF2IP9, ENSG00000214210, BAIAP2, CRACD, DNAJB14, RNU6-826P, LOC102724323, CXCL13, RNA5SP36, ENSG00000250825, LRP6,
SNORD42B, ENSG00000249129, PRC1-AS1, LOC105370941, RPL14P3, MIR3151, MIR124-1HG, DPPA3P9, ENSG00000279737, AGRN, TCFL5, CERKL, ENSG00000261487, ENSG00000235410, AC092171.4, ENSG00000224027, ENSG00000251463, PI15, RLIMP2, AC002044.1, PLEKHB2, ENSG00000235285, ENSG00000233020, AC025287.2, ENSG00000250523,
ERI1, ENSG00000180189, GFOD1, KANK1-AS1, OXA1L, AL359532.1, YWHAH-AS1, AL359182.1, CEP170B, ENSG00000187172, ENSG00000253980, HMGN1P16, RPL18P4, AP001476.3, ZDHHC21, RPL23P6, WDR70, DEFA1, METTL25B, NIPAL2, NHERF4, MGMT, RNA5SP336, HAUS5-DT, MMP17,
CUBN, TXK, AC078962.1, AP003096.1, ENSG00000278667, PRKD1, EIF4G2, ZNF107, MAGEA4, CNN1, GPD2, AC007423.1, PRDX6, CCDC144CP, ENSG00000254275, ENSG00000225558, NFKBIE, ENSG00000239455, ENSG00000231942, HLA-DQA2, BOC, ARRDC2, CNOT12, AC079075.1, SAMD9L,
ENSG00000256196, ENSG00000241350, AMPD3, RPL32P3, LOC100422382, ABHD17A, ENSG00000252011, ENSG00000225297, ABCB8, ADAMTS7P1, AC005479.1, AL365356.4, AL596325.2, RNA5SP239, ENSG00000248423, ENSG00000258012, ENSG00000261356, ENSG00000270710, AC004083.1, ENSG00000253180, MPDU1-AS1, CT83, BFSP2, ENSG00000252461, KLHDC3,
HSD11B1-AS1, TRAV36DV7, LOC124902324, MYH9-DT, ENSG00000239453, TEX9, ENSG00000272853, MRPL16, AC087222.1, AC005544.2, AL591719.2, ENSG00000229532, PCNX1, FMR1NB, VHRT, MORN5, ZEB2, SIGLEC14, DCTN3, ENSG00000215049, ENSG00000226394, HCFC1R1, AC068722.2, AC135178.4, SMAP1,
RNU7-74P, LINC01393, AL592148.3, RNU6-40P, DDX39A, ENSG00000244086, PHGDH, ENSG00000236118, RNU6-776P, ENSG00000236327, CARD10, LILRB3, ENSG00000225552, AC064802.1, RN7SL116P, CABP2, ENSG00000272166, YTHDC2, LIPC-AS1, SNORA73B, IFT46, ENSG00000224614, CASD1, CAPN10-DT, ENSG00000270552,
RBM22P4, TMEM200A, SLFN11, FAT4, OSER1-DT, L34079.2, RPL23AP52, RABGGTB, NT5C1A, HTR2C, OVCA2, TTLL10, AP006621.1, NACA, ENSG00000237643, TP53BP2, ENSG00000232882, AC009120.2, RNGTTP1, ENSG00000231700, GANAB, ENSG00000277986, RNU6-202P, FBXO34, SYSRN
